GO term: 2-(3-amino-3-carboxypropyl)histidine synthase activity
Species: Saccharomyces cerevisiae S288C
Database: Gene Ontology annotations
Description: Catalysis of the reaction S-adenosyl-L-methionine + L-histidine-[translation elongation factor 2] = S-methyl-5-thioadenosine + 2-[(3S)-3-amino-3-carboxypropyl]-L-histidine-[translation elongation factor 2].
Identifier: GO:0090560
Parent terms: is a transferase activity, transferring alkyl or aryl (other than methyl) groups
Aspect: molecular function
Evidence codes: IDA direct assay; IEA electronic annotation; IMP mutant phenotype; RCA reviewed computational analysis

Genes annotated directly (4):
- CBR1 (cytochrome-b5 reductase): enables, IDA PMID:24422557; IDA PMID:34154323
- DPH1 (2-(3-amino-3-carboxypropyl)histidine synthase): contributes to, IDA PMID:24422557; IDA PMID:31463593; IMP PMID:31463593 | enables, IEA
- DPH2 (2-(3-amino-3-carboxypropyl)histidine synthase): contributes to, IDA PMID:24422557; IDA PMID:31463593; IMP PMID:31463593 | enables, IEA
- KTI11 (Kti11p): enables, IDA PMID:24422557; IDA PMID:34154323

Complexes and other annotated entities (1):
- 2-(3-amino-3-carboxypropyl)histidine synthase complex: enables, IDA (part of protein histidyl modification to diphthamide) PMID:34154323; IDA PMID:34154323; RCA (part of protein histidyl modification to diphthamide; occurs in cytosol; has input chemical entity; has input S-adenosyl-L-methionine zwitterion; has output hydron)
